lipid metabolism disorder
Homo sapiens, Rat Genome Database disease ontology annotations

An inherited metabolic disorder that involves the creation and degradation of lipids.

Identifier: DOID:3146
Synonyms: fatty acid metabolism disorder; lipid metabolism disorders; lipid metabolism, inborn error; lipid metabolism, inborn errors
Parent terms: is a disease of metabolism; is a inherited metabolic disorder
Child terms with annotated genes: Barth syndrome (3); peroxisomal acyl-CoA oxidase deficiency (1); carnitine palmitoyltransferase II deficiency (3); alpha-methylacyl-CoA racemase deficiency (1); syndromic X-linked intellectual disability type 10 (1); long chain 3-hydroxyacyl-CoA dehydrogenase deficiency (3); mitochondrial short-chain enoyl-CoA hydratase 1 deficiency (1); desmosterolosis (1); medium chain acyl-CoA dehydrogenase deficiency (1); short chain acyl-CoA dehydrogenase deficiency (2); very long chain acyl-CoA dehydrogenase deficiency (2); multiple congenital anomalies-hypotonia-seizures syndrome (4); rhizomelic chondrodysplasia punctate type 4 (1); carnitine palmitoyltransferase I deficiency (2); mitochondrial trifunctional protein deficiency (2); carnitine-acylcarnitine translocase deficiency (1); MEND syndrome (1); CK syndrome (1); Refsum disease (13); familial hyperlipidemia (400); hypolipoproteinemia (16); lipoid proteinosis (1); Smith-Lemli-Opitz syndrome (4); steroid inherited metabolic disorder (50); lipomatosis (12); xanthomatosis (7); cerebrotendinous xanthomatosis (1); lipodystrophy (51); Gastrointestinal Ulceration, Recurrent, with Dysfunctional Platelets (1); Acetyl-Coa Carboxylase Deficiency (1); Hypertriglyceridemia, Transient Infantile (1); Myopathy with Abnormal Lipid Metabolism (2); Dyslipidemias (423); Apolipoprotein E, Deficiency or Defect of (5); Congenital Lp(A) Deficiency (1); 2,4-Dienoyl-CoA Reductase Deficiency (2); Pancreatic Lipase Deficiency (1); APOLIPOPROTEIN A-II DEFICIENCY (1); Glycosylphosphatidylinositol Deficiency (22); Cytosolic Acetoacetyl-CoA Thiolase Deficiency (1); lipid storage disease (516)
Further genes annotated only to more specific terms: 937
Evidence codes: EXP inferred from experiment; IAGP association of genotype and phenotype; ISO sequence orthology

Genes annotated directly (15):
- ABCG5 (ATP binding cassette subfamily G member 5): EXP from CTD PMID:11138003
- APOA1 (apolipoprotein A1): EXP from CTD PMID:6816881
- CPT1A (carnitine palmitoyltransferase 1A): IAGP PMID:9691089
- CPT2 (carnitine palmitoyltransferase 2): IAGP PMID:1528846
- CYP7B1 (cytochrome P450 family 7 subfamily B member 1): EXP from CTD PMID:18252231
- DECR1 (2,4-dienoyl-CoA reductase 1): EXP from CTD PMID:2332510
- DHCR24 (24-dehydrocholesterol reductase): IAGP PMID:11519011
- HADHB (hydroxyacyl-CoA dehydrogenase trifunctional multienzyme complex subunit beta): EXP from CTD PMID:17116638
- LEP (leptin): ISO PMID:30550969
- LIPC (lipase C, hepatic type): EXP from CTD PMID:15292318
- MVK (mevalonate kinase): IAGP PMID:1377680
- NPY5R (neuropeptide Y receptor Y5): susceptibility, IAGP PMID:17426313
- PPARA (peroxisome proliferator activated receptor alpha): IAGP PMID:10828087
- PRKAG3 (protein kinase AMP-activated non-catalytic subunit gamma 3): EXP from CTD PMID:17878938
- SERAC1 (serine active site containing 1): EXP from CTD PMID:22683713

Shown not to apply (1):
APOC2
